# hsa-miR-4304

Organism: Homo sapiens
Source: Harmonizome dataset TargetScan Predicted Nonconserved microRNA Targets
Set type: microRNA
Association: target gene-microRNA associations predicted using nonconserved miRNA seed sequences
Measurement: association by computational motif search

Genes (68):
- PDCL3 (phosducin like 3)
- PSMD1 (proteasome 26S subunit, non-ATPase 1)
- KBTBD11 (kelch repeat and BTB domain containing 11)
- TMEM161A (transmembrane protein 161A)
- TMED10 (transmembrane p24 trafficking protein 10)
- NEFH (neurofilament heavy chain)
- TTC23 (tetratricopeptide repeat domain 23)
- PLCL2 (phospholipase C like 2)
- SLC2A10 (solute carrier family 2 member 10)
- PTCD2 (pentatricopeptide repeat domain 2)
- ESPN (espin)
- PPP4R3B (protein phosphatase 4 regulatory subunit 3B)
- C19orf25 (chromosome 19 open reading frame 25)
- ZNF79 (zinc finger protein 79)
- MTRNR2L8 (MT-RNR2 like 8 (pseudogene))
- ERAS (ES cell expressed Ras)
- FAM241B (family with sequence similarity 241 member B)
- SPG7 (SPG7 matrix AAA peptidase subunit, paraplegin)
- SUMO3 (small ubiquitin like modifier 3)
- LRRC25 (leucine rich repeat containing 25)
- ELF4 (E74 like ETS transcription factor 4)
- POP1 (POP1 ribonuclease P/MRP subunit)
- TTLL4 (tubulin tyrosine ligase like 4)
- CHCHD7 (coiled-coil-helix-coiled-coil-helix domain containing 7)
- PAICS (phosphoribosylaminoimidazole carboxylase and phosphoribosylaminoimidazolesuccinocarboxamide synthase)
- CLEC4G (C-type lectin domain family 4 member G)
- KIAA1328 (KIAA1328)
- BCL9 (BCL9 transcription coactivator)
- WDR5 (WD repeat domain 5)
- ANP32E (acidic nuclear phosphoprotein 32 family member E)
- NELFB (negative elongation factor complex member B)
- ACACB (acetyl-CoA carboxylase beta)
- ESRP2 (epithelial splicing regulatory protein 2)
- COLGALT1 (collagen beta(1-O)galactosyltransferase 1)
- POLDIP3 (DNA polymerase delta interacting protein 3)
- GAS7 (growth arrest specific 7)
- HPCAL1 (hippocalcin like 1)
- PAX3 (paired box 3)
- PSAP (prosaposin)
- CTRL (chymotrypsin like)
- PITPNM2 (phosphatidylinositol transfer protein membrane associated 2)
- RNF144B (ring finger protein 144B)
- MGAT5B (alpha-1,6-mannosylglycoprotein 6-beta-N-acetylglucosaminyltransferase B)
- ANKH (ANKH inorganic pyrophosphate transport regulator)
- DCSTAMP (dendrocyte expressed seven transmembrane protein)
- SRCIN1 (SRC kinase signaling inhibitor 1)
- VHL (von Hippel-Lindau tumor suppressor)
- DYNC1LI2 (dynein cytoplasmic 1 light intermediate chain 2)
- EAF1 (ELL associated factor 1)
- SMYD2 (SET and MYND domain containing 2)
- STXBP4 (syntaxin binding protein 4)
- GDE1 (glycerophosphodiester phosphodiesterase 1)
- SRSF6 (serine and arginine rich splicing factor 6)
- SCARA3 (scavenger receptor class A member 3)
- ATCAY (ATCAY kinesin light chain interacting caytaxin)
- PUS10 (pseudouridine synthase 10)
- AHNAK (AHNAK nucleoprotein)
- ZNF532 (zinc finger protein 532)
- PLXDC1 (plexin domain containing 1)
- TCF7L2 (transcription factor 7 like 2)
- CFAP20 (cilia and flagella associated protein 20)
- MED14 (mediator complex subunit 14)
- CKAP5 (cytoskeleton associated protein 5)
- PDK3 (pyruvate dehydrogenase kinase 3)
- RPS23 (ribosomal protein S23)
- POPDC2 (popeye domain cAMP effector 2)
- COPS8 (COP9 signalosome subunit 8)
- TRAPPC3 (trafficking protein particle complex subunit 3)

Link: http://www.targetscan.org/cgi-bin/targetscan/vert_70/targetscan.cgi?mirg=hsa-miR-4304
